Organism: Mus musculus
Source: Mouse Genome Informatics, Mammalian Phenotype annotations of single-gene genotypes

Genes whose perturbation gives this phenotype (1):
- Atpaf1 (ATP synthase mitochondrial F1 complex assembly factor 1): Atpaf1<em1Cya>/Atpaf1<em1Cya> PMID:34375736

Phenotype: increased myocardial fiber apoptosis
increase in the number of adult cardiomyocytes undergoing programmed cell death
Identifier: MP:0031645
Synonyms: elevated adult cardiomyocyte apoptosis; elevated myocardial fiber apoptosis; elevated myocardial fibre apoptosis; increased adult cardiomyocyte apoptosis; increased myocardial fibre apoptosis
Parent terms: is a increased cardiomyocyte apoptosis; is a abnormal myocardial fiber apoptosis
